Set: sodium ion homeostasis (GO:0055078)
Species: Caenorhabditis elegans
Database: WormEnrichr library GO Biological Process AutoRIF Predicted zscore
Set type: genes predicted for the term from their co-expression with genes already linked to it

Genes (200):
unc-36, klp-13, flp-9, rbf-1, mec-18, gpr-158, unc-46, npr-28, sbt-1, kvs-1, nlp-99, cmk-1, unc-2, F21D12.3, del-1, Y9C2UA.1, scd-2, sto-2, Y73F8A.5, unc-104, F32B5.7, T06G6.3, dop-3, mfsd-6, nssp-58,
slo-2, cpna-5, mec-17, lron-5, cah-2, srd-27, T13H5.1, tom-1, frpr-9, unc-18, lite-1, F44G4.7, ceh-18, T28D6.5, ilys-4, deg-3, saeg-1, C13G3.1, pde-4, tsp-7, ift-139, F23D12.3, unc-41, acy-1, lim-9,
cka-2, unc-10, xbx-9, tbc-7, lge-1, glr-1, F09G8.5, kcnl-1, nlp-14, pdf-1, DH11.5, arcp-1, C12D5.4, lim-4, cutl-15, pdfr-1, T27A10.2, mtd-1, lgc-56, nhr-1, twk-43, kcc-2, frpr-2, kvs-2, unc-79,
F28E10.1, ida-1, lgc-36, tag-180, tbc-18, unc-58, ser-2, glb-24, exp-2, unc-14, F02C12.2, npr-18, snt-4, clh-2, flp-19, K02F2.5, K09E4.4, gsa-1, unc-13, kin-2, F26E4.3, twk-17, abts-3, dlk-1, glr-5,
lgc-38, ins-3, kin-29, R02D5.6, Y102A11A.9, ilcr-1, tbc-16, W02C12.2, mec-9, acr-2, pghm-1, H11E01.3, acr-12, lron-6, sphr-1, oig-5, B0222.1, gbb-2, unc-80, lgc-26, ZC443.4, nlp-21, trk-1, irk-1, snet-1,
F43C9.2, dop-2, ZK54.3, tax-6, nrx-1, C15C7.4, dop-5, madd-4, gar-2, pgal-1, cha-1, C02B8.3, nssp-24, C34B4.3, tyra-3, Y106G6G.2, R13H7.2, shk-1, flp-5, kcnl-3, F10E7.9, gcy-32, C06E7.2, mec-12, cle-1,
cal-4, dgk-5, nep-21, nlp-17, znf-474, nhr-158, lgc-4, apt-9, klp-4, mec-1, F57C7.4, F20D6.8, srsy-2, nep-11, tig-2, ins-30, sol-1, osm-10, lgc-39, qui-1, mec-7, aex-3, mec-3, nmr-2, C26D10.6,
rhgf-1, W05F2.7, gcy-18, tmem-132, pitp-1, F21C10.3, lgc-58, unc-43, K05F1.6, npr-16, T12A7.2, unc-25, npr-29, unc-9, plc-1, daf-7, clip-1, npr-2, wdr-54, nlp-50, ZC581.9, F54G2.1, cab-1, lev-10, kin-1
